acetic acid
Homo sapiens, DrugCentral

Targets (4):
- FFAR2 (free fatty acid receptor 2): agonist; pEC50 4.6; gpcr
- FFAR3 (free fatty acid receptor 3): pEC50 4.92; gpcr
- FYN (FYN proto-oncogene, Src family tyrosine kinase): pKd 6.05; kinase
- LCK (LCK proto-oncogene, Src family tyrosine kinase): pKd 6.19; kinase
